# ESR raised

Organism: Homo sapiens
Source: Enrichr library DisGeNET
Set type: genes associated with a disease
Resource: https://www.disgenet.org

Genes (24):
- TYK2 (tyrosine kinase 2)
- CTLA4 (cytotoxic T-lymphocyte associated protein 4)
- MEFV (MEFV innate immunity regulator, pyrin)
- IL6 (interleukin 6)
- STING1 (stimulator of interferon response cGAMP interactor 1)
- PTPN22 (protein tyrosine phosphatase non-receptor type 22)
- IL2RB (interleukin 2 receptor subunit beta)
- TREX1 (three prime repair exonuclease 1)
- MVK (mevalonate kinase)
- PTPN2 (protein tyrosine phosphatase non-receptor type 2)
- MIF (macrophage migration inhibitory factor)
- CD247 (CD247 molecule)
- LACC1 (laccase domain multifunctional purine nucleosidase 1)
- HLA-DPB1 (major histocompatibility complex, class II, DP beta 1)
- ANKRD55 (ankyrin repeat domain 55)
- HLA-DRB1 (major histocompatibility complex, class II, DR beta 1)
- PSMB8 (proteasome 20S subunit beta 8)
- STAT4 (signal transducer and activator of transcription 4)
- ITK (IL2 inducible T cell kinase)
- PRTN3 (proteinase 3)
- IL2RA (interleukin 2 receptor subunit alpha)
- NLRC4 (NLR family CARD domain containing 4)
- NLRP3 (NLR family pyrin domain containing 3)
- TNFRSF1A (TNF receptor superfamily member 1A)
